Transcription factor: EBF3 (EBF transcription factor 3)
Species: Homo sapiens
Database: ChEA3 tissue library, urinary
Content: genes co-expressed with the factor in samples of this tissue

Co-expressed genes (300):
POU4F1, SMOC1, NUP133, RAC3, NEUROG2, GATA4, LRCH2, HSF2, PAX3, TXLNG, SUSD5, RPS4X, SLC6A15, ARHGDIG, DPYSL5, SLAIN1, PARP1, CDC7, NCAPD3, SLC35F1, RFC5, RNF40, AHRR, SCML2, SCML1,
WASF1, DEAF1, EN2, NKX2-5, HEY1, KATNA1, CRYGD, POLA1, BLM, CDC25A, DHFR, HBS1L, LBX1, HOXD13, NVL, MCM2, LBR, KCNB2, MCM6, ADAM11, NPAS1, EEF1G, LHX8, NKRF, ELP1,
AGK, UBE2O, RBBP7, TARS3, ZNF689, PRC1, PCGF6, DLX1, CDCA7, GBX1, TRIM9, C1QBP, TCOF1, CDC45, EXO1, EEF2, NUP205, DIS3, INTS14, VGLL2, FANCI, TRAP1, LARS1, CHD1L, LIN9,
GTF3C1, DLX2, RPL4, MCM3, PM20D2, PDIA2, WDR3, MCMBP, RACK1, GOLGA8CP, SSRP1, RIOK1, YARS1, CKAP2, CTPS1, CCDC140, TAF4B, NUP88, PRDM13, TARS1, PDCD2, NKX3-2, RP3-366N23.4, ARHGAP20, POLE,
GEMIN5, MTHFD1, ATP8B2, KATNB1, DDX20, DTL, PHF10, SLIT2, TFAM, GOLGA8VP, RP11-251G23.2, RRM1, ABCB10, ALX4, SMC1A, CHAF1A, DOCK11, IGLVIVOR22-1, POLE3, DIPK1B, TEX36, POLA2, PHKA1, TIPIN, SIMC1,
BCOR, AARS2, CTD-2228K2.1, SIX1, SP9, DNAAF3, POGLUT3, ELOVL4, GNL2, RPL7A, ELOVL2, CKB, RABEP1, EMILIN3, IGF2BP1, LTV1, DLX4, MCM10, REPS1, NPTX1, GLO1, GOLGA8T, NT5C3B, NUP160, ZNF346,
CCT7, MAP7D3, SASS6, SKP2, RADIL, CCDC138, TCP1, MCM7, RFC2, KIF7, LINC02693, RPA2, PNMA2, LHX2, TOPBP1, CILP2, SYCP2L, DHX40, NUP188, FBXO5, DHX30, PPA1, TTK, IARS1, TUB,
INTS7, CCT3, USP39, BBS7, DIRAS1, RASGEF1C, EPRS1, TAF5, EME1, RAD54L, POLE2, PCMT1, MCM4, CDT1, GATA6, NOP14, DHX9, RAVER2, ZUP1, CUL1, NONO, SMC3, COPS3, CDX2, GREB1L,
NT5C1A, CKAP5, USP1, LAS1L, RPL36A, SLFN11, FHL1, DDX12P, CDC27, ZMYM4, NCR3LG1, SPRTN, PPP1R8, GEMIN4, SF3A3, NEMP1, PPP5C, TOP3A, PRIM1, WNT10B, ATP11C, PFAS, CBX2, MARS1, DEPDC1,
PHGDH, PRMT5, EFTUD2, UBA2, BARHL2, RPF2, C8orf88, DARS2, MTHFD1L, ZMYND19, KIF11, RADX, SCAF8, NOL11, CCT4, RPL9, SNRNP40, ZNF768, GNAZ, NDC1, GLA, CDK16, TRIP13, SUPT16H, RCC1,
RSL1D1, ASIC1, REEP2, ZNF887P, PIBF1, NCAPG, RP11-1134I14.4, CCDC28A-AS1, FAM216A, CDC23, BCLAF1, PRKD3, ATF4, SERBP1, RNGTT, EBF2, MAZ, GINS2, AGTPBP1, HPRT1, PA2G4, PRRT4, COQ8A, FARSA, FANCM,
RFX6, VPS33A, DASS-161H22.6, XPO5, NUP62CL, ZFR, DNMT1, POLD1, UTP14A, MPI, ESPL1, PITX3, PPM1E, ASNSD1, YBX3, MYBBP1A, ARRB2, CFL2, USP28, DCLRE1A, SAE1, TBX18, BORA, FOXG1, RP11-22B23.1
